Organism: Rattus norvegicus
Source: miEAA, miRWalk GO mature

microRNAs (1):
rno-miR-290

microRNA set: GO0005641 nuclear envelope lumen
